Organism: Mus musculus
Source: Gene Ontology annotations
Aspect: biological process
Evidence codes: IBA biological aspect of ancestor; IEA electronic annotation; ISO sequence orthology; ISS sequence or structural similarity

Genes annotated directly (4):
- Xrcc2 (X-ray repair complementing 2): involved in, ISS; IBA; IEA; ISO
- Rad51d (RAD51 paralog D): involved in, ISS; IBA; IEA; ISO
- Rad51 (RAD51 recombinase): involved in, IBA; IEA
- Dmc1 (DNA meiotic recombinase 1): involved in, IBA

Further genes annotated to more specific terms (1):
Psmc3ip

GO term: DNA strand invasion
The process in which the nucleoprotein complex (composed of the broken single-strand DNA and the recombinase) searches and identifies a region of homology in intact duplex DNA. The broken single-strand DNA displaces the like strand and forms Watson-Crick base pairs with its complement, forming a duplex in which each strand is from one of the two recombining DNA molecules.
Identifier: GO:0042148
Synonyms: Rad51-mediated strand invasion; strand invasion
Parent terms: is a DNA metabolic process; part of DNA recombination
Child terms with annotated genes: meiotic strand invasion (1)
